abolished U1 snRNP binding
Schizosaccharomyces pombe, PomBase single-locus phenotype annotations

A molecular function phenotype in which U1 snRNP binding by a gene product does not occur. The affected gene product may be encoded by the mutated gene, or by a different gene.

Identifier: FYPO:0003633
Synonyms: U1 snRNP binding abolished
Parent terms: is a abolished protein-protein interaction; is a abnormal ribonucleoprotein complex binding

Genes whose perturbation gives this phenotype (1):
- prp11 (ATP-dependent RNA helicase Prp11): prp11-deltaB (partial_amino_acid_deletion, Not assayed or wild type, gel electrophoresis) PMID:14713954; prp11-deltaC (partial_amino_acid_deletion, Not assayed or wild type, gel electrophoresis) PMID:14713954; prp11-deltaD (partial_amino_acid_deletion, Not assayed or wild type, gel electrophoresis) PMID:14713954; 1 more
